# Deferoxamine hydrochloride

Organism: Homo sapiens
Source: DSigDB
Evidence: text mining of abstracts

Genes named with it (44):
- TRAPPC9 (trafficking protein particle complex subunit 9): PMID 23916558, 21599434, 22964004, 21558026, 21782153, 21435665
- TP53 (tumor protein p53): PMID 21852233, 20185936, 21390062, 23483119, 20019189, 20172024
- ALB (albumin): PMID 22274807, 23507348, 24164169, 21419762, 20627190, 22454828
- OPTN (optineurin): PMID 21605006, 24471568, 20817051, 23390091, 22187937
- CHMP2B (charged multivesicular body protein 2B): PMID 21947861, 22442359, 19913089, 22666436, 21059103
- TNF (tumor necrosis factor): PMID 24172580, 24753220, 21873894, 22696214, 23624215, 24764672
- IL6 (interleukin 6): PMID 20649822, 22045831, 21757452, 21873894, 22168577, 24416445
- HAMP (hepcidin antimicrobial peptide): PMID 23108765, 21757452, 23278124, 22786765, 23390091, 24922956
- NLRP1 (NLR family pyrin domain containing 1): PMID 20238483, 22433584, 22045831, 21395287, 24214724
- TAS2R62P (taste 2 receptor member 62, pseudogene): PMID 24960170, 22717236, 22717236, 23262393, 23262393
- SETD2 (SET domain containing 2, histone lysine methyltransferase): PMID 22710383, 23598047, 25069915, 23776575, 20153315, 22547371
- APP (amyloid beta precursor protein): PMID 20542328, 22717236, 24117543, 23262393, 22168577, 24513321
- MAPK3 (mitogen-activated protein kinase 3): PMID 22502979, 20600839, 21296883, 24732598, 20206247, 21319186
- LCN2 (lipocalin 2): PMID 23086747, 23416150, 23416150, 22278021, 22786765, 22786765
- HMOX1 (heme oxygenase 1): PMID 20223678, 20223678, 21626191, 21626191, 21034753, 23533686
- LDHA (lactate dehydrogenase A): PMID 21669032, 23429835, 19541327, 21034753, 24753220, 23700113
- ABCA1 (ATP binding cassette subfamily A member 1): PMID 20380623, 21863240, 21094128, 24416445, 21378396, 21378396
- RHO (rhodopsin): PMID 22480740, 20380623, 20871749, 20195035, 20817051
- BCL2 (BCL2 apoptosis regulator): PMID 20370565, 23770082, 20184758, 24532803, 21518484, 20127174
- SLC7A1 (solute carrier family 7 member 1): PMID 24440694, 21809703, 23107739, 21835240, 20455029, 22498562
- HIF1A (hypoxia inducible factor 1 subunit alpha): PMID 25069915, 20398289, 20153315, 20300790, 22050843, 20089853
- CYREN (cell cycle regulator of NHEJ): PMID 20524811, 21752315, 24770554, 23151373, 23563594, 22500704
- LTF (lactotransferrin): PMID 24571258, 20402789, 19723832, 20524813, 20044809
- CDT1 (chromatin licensing and DNA replication factor 1): PMID 22619697, 20019189, 24622883, 21518484, 21518484, 21518484
- ACKR5 (atypical chemokine receptor 5): PMID 19817625, 20463304, 20463304, 24029866, 24416445
- CASP3 (caspase 3): PMID 20620475, 21849122, 20645943, 23764342, 22159112, 21938477
- FAAH (fatty acid amide hydrolase): PMID 21245873, 20546814, 21558026, 23063224, 20089853, 23138570
- MMP2 (matrix metallopeptidase 2): PMID 20338187, 20679550, 20679550, 21885032, 21885032, 23536977
- ATP8A2 (ATPase phospholipid transporting 8A2): PMID 20213118, 24396695, 21203802, 23913710, 20855893
- DECR1 (2,4-dienoyl-CoA reductase 1): PMID 24586712, 21395287, 21389104, 24732598, 21917632, 24113184
- PPARG (peroxisome proliferator activated receptor gamma): PMID 20153315, 21729202, 22562065, 20645943, 23300831, 22790884
- FTL (ferritin light chain): PMID 21429293, 20237879, 23710667, 20102755, 21741805, 23006592
- GPX1 (glutathione peroxidase 1): PMID 21809703, 24108296, 23983631, 24486341, 24066136, 22115772
- SIL1 (SIL1 nucleotide exchange factor): PMID 22281991, 23026844, 20007138, 23112580, 23458935
- F3 (coagulation factor III, tissue factor): PMID 23607437, 24511682, 22180427, 24973963, 23750752, 22871140
- ROS1 (ROS proto-oncogene 1, receptor tyrosine kinase): PMID 20237879, 21741805, 23772810, 20600839, 21863240, 20574010
- VEGFA (vascular endothelial growth factor A): PMID 21294962, 20398289, 21729202, 21315355, 20679550, 21885032
- F9 (coagulation factor IX): PMID 24074949, 23634928, 24667910, 23278212, 24416376, 23585819
- MPO (myeloperoxidase): PMID 23011645, 22705369, 21809703, 21395287, 21873894, 23000891
- HBB (hemoglobin subunit beta): PMID 23943316, 20958791, 21110973, 23011645, 21725744, 21725738
- POLD4 (DNA polymerase delta 4, accessory subunit): PMID 20380623, 24184387, 21378396, 21433058, 21954882, 21810225
- HFE (homeostatic iron regulator): PMID 22846514, 20953066, 20953066, 20019189, 20019189, 24922956
- INS (insulin): PMID 23608783, 24571258, 20645943, 23706016, 24969192, 20855893
- ACO1 (aconitase 1): PMID 21881233, 22159112, 22502979, 22502979, 21558427
